SMG8
Homo sapiens, miEAA, miRTarBase mature

microRNAs (3):
- hsa-miR-449b-3p
- hsa-miR-4691-3p
- hsa-miR-4719
